Factor: MUC22 (mucin 22) (part 2 of 3)
Species: Homo sapiens
Database: GTRD 20.06
Method: at least one ChIP-seq meta-cluster of the factor in the promoter, -1000 to +100 bp from the transcription start site

Bound genes, continued:
ENSG00000267120, ENSG00000267261, ENSG00000267265, ENSG00000267268, ENSG00000267278, ENSG00000267282, ENSG00000267314, ENSG00000267321, ENSG00000267385, ENSG00000267395, ENSG00000267475, ENSG00000267699, ENSG00000267740, ENSG00000267750, ENSG00000267751, ENSG00000267852, ENSG00000267905, ENSG00000267952, ENSG00000268173, ENSG00000268230, ENSG00000268364, ENSG00000268784, ENSG00000268790, ENSG00000268858, ENSG00000268889,
ENSG00000269054, ENSG00000269145, ENSG00000269388, ENSG00000269514, ENSG00000269646, ENSG00000269749, ENSG00000269859, ENSG00000269961, ENSG00000270024, ENSG00000270136, ENSG00000270177, ENSG00000270419, ENSG00000270607, ENSG00000270673, ENSG00000270876, ENSG00000271099, ENSG00000271361, ENSG00000271784, ENSG00000271849, ENSG00000271853, ENSG00000271855, ENSG00000271888, ENSG00000272081, ENSG00000272145, ENSG00000272146,
ENSG00000272162, ENSG00000272172, ENSG00000272192, ENSG00000272205, ENSG00000272273, ENSG00000272277, ENSG00000272410, ENSG00000272523, ENSG00000272524, ENSG00000272525, ENSG00000272556, ENSG00000272562, ENSG00000272645, ENSG00000272647, ENSG00000272657, ENSG00000272662, ENSG00000272663, ENSG00000272677, ENSG00000272679, ENSG00000272693, ENSG00000272741, ENSG00000272772, ENSG00000272853, ENSG00000272888, ENSG00000272894,
ENSG00000272896, ENSG00000272916, ENSG00000272931, ENSG00000272969, ENSG00000272980, ENSG00000273015, ENSG00000273106, ENSG00000273154, ENSG00000273155, ENSG00000273184, ENSG00000273217, ENSG00000273297, ENSG00000273299, ENSG00000273432, ENSG00000273596, ENSG00000273654, ENSG00000273724, ENSG00000273734, ENSG00000274259, ENSG00000274547, ENSG00000274605, ENSG00000274760, ENSG00000274874, ENSG00000274922, ENSG00000275198,
ENSG00000275613, ENSG00000275646, ENSG00000276087, ENSG00000276302, ENSG00000276538, ENSG00000277112, ENSG00000277142, ENSG00000277460, ENSG00000277830, ENSG00000278013, ENSG00000278200, ENSG00000279161, ENSG00000279257, ENSG00000279259, ENSG00000279306, ENSG00000279407, ENSG00000279491, ENSG00000279539, ENSG00000279584, ENSG00000279613, ENSG00000279713, ENSG00000279718, ENSG00000279742, ENSG00000279744, ENSG00000279753,
ENSG00000279799, ENSG00000279840, ENSG00000279901, ENSG00000280129, ENSG00000280247, ENSG00000280277, ENSG00000280303, ENSG00000280530, ENSG00000280571, ENSG00000280607, ENSG00000280734, ENSG00000280987, ENSG00000281010, ENSG00000281311, ENSG00000281938, ENSG00000282527, ENSG00000282682, ENSG00000282827, ENSG00000282836, ENSG00000282996, ENSG00000283196, ENSG00000283208, ENSG00000283321, ENSG00000283411, ENSG00000283515,
ENSG00000283549, ENSG00000283563, ENSG00000283580, ENTPD1-AS1, ENTPD3-AS1, ENTPD4, ENTPD5, ENTPD6, ENTPD7, ENTREP3, ENY2, EOLA1, EOLA1-DT, EOLA2, EOLA2-DT, EP300, EP400, EP400P1, EPAS1, EPB41, EPB41L2, EPB41L3, EPB41L5, EPC1, EPC1-AS1,
EPC2, EPCIP-AS1, EPG5, EPHB6, EPHX2, EPM2A-DT, EPN1, EPOR, EPRS1, EPS15L1, EPS8L1, EPS8L2, ERAP1, ERBIN, ERCC1, ERCC2, ERCC6, ERCC6L2, ERCC6L2-AS1, ERI1, ERI3, ERICH1, ERLIN1, ERLIN2, ERMAP,
ERMARD, ERN1, ERO1B, ERP29, ERP44, ERRFI1, ERV3-1, ERVK3-1, ESCO1, ESCO2, ESD, ESPL1, ESPN, ESRRA, ESS2, ESYT1, ESYT2, ETF1, ETFA, ETFB, ETFBKMT, ETFDH, ETNK1, ETNK1-DT, ETS2,
ETV1, ETV2, ETV3, ETV5, EVI5, EVI5L, EVL, EXD1, EXOC2, EXOC3L2, EXOC7, EXOC8, EXOG, EXOSC4, EXOSC5, EXOSC6, EXTL3, EXTL3-AS1, EYA3, EZH1, EZH2, F12, F8, FA2H, FAAP100,
FAAP20, FAAP24, FABP5P3, FADS1, FADS2, FADS3, FAF1, FAF2, FAH, FAHD2A, FALEC, FAM107B, FAM110A, FAM111A, FAM111A-DT, FAM114A1, FAM114A2, FAM117A, FAM117B, FAM120A, FAM120AOS, FAM120B, FAM131B-AS2, FAM135A, FAM13A,
FAM149B1, FAM157D, FAM162A, FAM168A, FAM168B, FAM171A2, FAM174C, FAM185A, FAM193A, FAM199X, FAM20B, FAM217B, FAM219A, FAM220A, FAM222A, FAM222B, FAM227B, FAM228B, FAM229B, FAM234A, FAM241B, FAM32A, FAM3A, FAM3C, FAM53A,
FAM53B, FAM76A, FAM76B, FAM78B, FAM86B1, FAM86B2, FAM86C1P, FAM86C2P, FAM86DP, FAM86EP, FAM86FP, FAM86GP, FAM86HP, FAM86JP, FAM86KP, FAM86MP, FAM8A1, FAM91A1, FANCA, FANCB, FANCE, FANCG, FANCI, FAR1, FARP2,
FASN, FASTK, FASTKD3, FAU, FAUP4, FBF1, FBH1, FBL, FBRS, FBRSL1, FBXL12, FBXL13, FBXL16, FBXL17, FBXL18, FBXL19, FBXL19-AS1, FBXL20, FBXL4, FBXL5, FBXL8, FBXL9P, FBXO11, FBXO2, FBXO21,
FBXO22, FBXO24, FBXO25, FBXO27, FBXO28, FBXO3, FBXO30, FBXO31, FBXO34, FBXO34-AS1, FBXO4, FBXO42, FBXO45, FBXO46, FBXO5, FBXO6, FBXW11, FBXW2, FBXW5, FBXW7, FCHO1, FCHO2, FCSK, FDFT1, FDPS,
FDXACB1, FEM1A, FEM1C, FER, FGD5-AS1, FGD6, FGF5, FGFR1OP2, FGFR3, FGFR4, FGFRL1, FGGY, FH, FHIP1A, FHIP1A-DT, FHIP1B, FHIT, FHL3, FHOD1, FIBP, FICD, FIG4, FILIP1L, FIRRM, FIS1,
FITM2, FIZ1, FKBP14, FKBP15, FKBP2, FKBP3, FKBP4, FKBP5, FKBP7, FKBP8, FKBP9, FLJ30679, FLNA, FLNC-AS1, FLOT1, FLVCR1, FLVCR1-DT, FLYWCH1, FLYWCH2, FMC1, FMC1-LUC7L2, FMNL3, FN3KRP, FNBP1L, FNBP4,
FNDC11, FNIP1, FNIP2, FOCAD-AS1, FOSB, FOSL1, FOSL2, FOXA3, FOXK2, FOXL1, FOXN2, FOXO3, FOXQ1, FOXRED1, FPGT, FPGT-TNNI3K, FRG1, FRG1-DT, FRG1CP, FRG1HP, FRS2, FRS3, FRYL, FSD1, FSD1L,
FSTL3, FTH1, FTL, FTO, FUCA1, FUCA2, FUNDC1, FUNDC2, FXR2, FYCO1, FYN, FYTTD1, FZD1, FZD3, FZD4, FZD4-DT, FZD5, FZD8, FZD9, FZR1, G3BP1, G3BP2, G6PC3, G6PD, GAA,
GAB2, GABBR1, GABPA, GABRB3, GABRE, GABRQ, GADD45A, GADD45B, GAK, GALE, GALK2, GALNS, GALNT11, GALNT18, GALNT2, GAN, GANAB, GANC, GAPVD1, GAREM1, GAREM2, GARIN5A, GARNL3, GART, GATA3,
GATA3-AS1, GATAD2A, GATAD2B, GATB, GATD1, GATD1-DT, GBA1, GBA1LP, GBA2, GBX1, GCAT, GCC1, GCC2, GCDH, GCFC2, GCLC, GCLM, GCSH, GDAP2, GDE1, GDF11, GDF15, GDF5, GDF9, GDI2,
GDPD1, GDPD5, GDPGP1, GEMIN4, GEMIN5, GET1, GET3, GET4, GFER, GFOD1, GFOD3P, GFUS, GGA1, GGA2, GGA3, GGCT, GGCX, GGH, GGNBP2, GGT7, GID4, GID8, GINM1, GINS2, GINS4,
GIPC1, GK, GK5, GLB1, GLB1L, GLB1L2, GLCCI1, GLCE, GLE1, GLI1, GLI4, GLIPR2, GLO1, GLRX2, GLRX5, GLT8D2, GLTP, GLUD1, GLUL, GLYR1, GM2A, GMCL1, GMDS, GMDS-DT, GMEB2,
GMIP, GMNN, GMPPB, GMPR, GMPS, GNA11, GNA12, GNA13, GNAI2, GNAQ, GNAZ, GNB1, GNB1-DT, GNB1L, GNB2, GNB4, GNE, GNG5, GNG7, GNL1, GNL2, GNPDA1, GNPNAT1, GNPTAB, GOLGA2,
GOLGA3, GOLGA4, GOLGA5, GOLGA7, GOLIM4, GON4L, GON7, GORASP2, GOT2, GP6, GPAA1, GPAM, GPANK1, GPAT4, GPATCH11, GPATCH2L, GPATCH8, GPBP1, GPBP1L1, GPC2, GPC5, GPCPD1, GPD1L, GPHN, GPHRA,
GPHRB, GPI, GPR137, GPR137C, GPR146, GPR155, GPR157, GPR3, GPRC5D-AS1, GPSM2, GPSM3, GPT2, GPX4, GRB2, GREP1, GRHL1, GRHPR, GRINA, GRK4, GRK6, GRM4, GRM6, GRN, GRPEL1, GRSF1,
GSDMA, GSDMD, GSE1, GSK3A, GSK3B, GSK3B-DT, GSKIP, GSPT1, GSR, GSS, GSTA4, GSTM2, GSTM5, GSTP1, GSTZ1, GTF2A1, GTF2A1-AS1, GTF2A2, GTF2E2, GTF2F1, GTF2H1, GTF2H3, GTF2H4, GTF2H5, GTF2I,
GTF2IP12, GTF2IRD1, GTF2IRD1P1, GTF3C1, GTF3C6, GTPBP1, GTPBP2, GTPBP3, GTPBP4, GTPBP6, GTSE1, GTSE1-DT, GTSF1, GUCD1, GUK1, GUSB, GUSBP2, GVQW3, GXYLT1, GYG1, GYS1, GZF1, H1-4, H2AZ1, H2AZ2,
H2AZ2-DT, H2BC6, H3-3A, H3-3B, H6PD, HABP4, HACD2, HACD3, HACE1, HACL1, HACL2, HADH, HAGHL, HAPSTR1, HARBI1, HASPIN, HAT1, HAUS3, HAUS4, HAUS5, HAUS5-DT, HAUS7, HAUS8, HBEGF, HBP1,
HBS1L, HCFC1, HCFC1R1, HCFC2, HCG25, HCG27, HCN3, HDAC1, HDAC10, HDAC11, HDAC11-AS1, HDAC2, HDAC4, HDAC4-AS1, HDAC6, HDGF, HDGFL2, HDIP1, HDLBP, HEATR5B, HEBP2, HECA, HECTD3, HELZ2, HEPH,
HERC5, HERPUD1, HERPUD2, HERPUD2-AS1, HES4, HES6, HEXB, HEXD, HEXIM1, HEY1, HEY2, HEY2-AS1, HGH1, HGS, HHEX, HIBADH, HIBCH, HIF1A, HIF1A-AS3, HIF1AN, HIGD1A, HIGD2A, HIKESHI, HILPDA, HILPDA-AS1,
HINFP, HINT1, HINT3, HIP1, HIP1R, HIPK1, HIPK1-AS1, HIPK3, HIRA, HIRIP3, HIVEP1, HIVEP3, HK1, HK2, HK2-DT, HLA-DMA, HLCS, HLCS-AS1, HLF, HMBS, HMG20A, HMG20B, HMGA1, HMGB1, HMGB2,
HMGB3, HMGB3P22, HMGCR, HMGCS1, HMGN1, HMGN3, HMGN4, HMGXB3, HMOX2, HMX3, HNRNPA0, HNRNPA1, HNRNPA2B1, HNRNPA3, HNRNPAB, HNRNPD, HNRNPDL, HNRNPF, HNRNPH3, HNRNPL, HNRNPLL, HNRNPM, HNRNPR, HNRNPU, HNRNPUL1,
HOMER2, HOMEZ, HOOK2, HOXB9, HOXC13, HP1BP3, HPCA, HPCAL1, HPF1, HPS3, HPS4, HPS5, HPS6, HRAS, HROB, HS3ST3B1, HS6ST1, HSBP1, HSD11B1L, HSD17B1-AS1, HSD17B11, HSD17B14, HSD17B4, HSD17B6, HSD17B7,
HSD17B8, HSDL1, HSDL2, HSF1, HSF2, HSF4, HSP90AA1, HSP90B1, HSPA13, HSPA14, HSPA1A, HSPA1B, HSPA1L, HSPA4L, HSPA5, HSPA5-DT, HSPA8, HSPA9, HSPB1, HSPB6, HSPB7, HSPBP1, HSPD1, HSPE1, HSPE1-MOB4,
HSPG2, HTR5A, HTRA2, HTT, HTT-AS, HUS1, HUWE1, HYAL1, HYAL3, HYCC1, HYKK, HYOU1, IARS1, IARS2, IBA57, IBA57-DT, ICAM2, ICAM3, ICAM4-AS1, ICAM5, ICE1, ICE2, ICMT, ICMT-DT, ID1,
ID2, ID2-AS1, ID3, IDH1, IDH2, IDH3A, IDH3G, IDI1, IDS, IER2, IER5, IER5L, IFFO2, IFNAR1, IFNAR2, IFNGR1, IFRD1, IFT122, IFT140, IFT172, IFT20, IFT25, IFT54, IFT57, IFT70B,
IFT81, IGF1R, IGF2BP3, IGF2R, IGFLR1, IGLV1-47, IGLV1-51, IGLV4-60, IGLV6-57, IGLVV-66, IGSF3, IGSF8, IKBIP, IKBKG, IL10RA, IL11RA, IL13RA1, IL17RA, IL17RC, IL17RD, IL18R1, IL1R1, IL23A, IL40, IL4I1,
IL5, IL5RA, IL6ST, IL6ST-DT, ILKAP, ILRUN, ILRUN-AS1, IMMP1L, IMMP2L, IMMT, IMP3, IMP4, IMPA1, IMPA2, IMPACT, IMPDH1, INAFM1, INCENP, ING1, ING2, ING2-DT, ING3, ING5, INKA2, INO80E,
INPP5A, INPP5B, INPP5E, INPP5F, INPP5K, INPPL1, INS-IGF2, INSIG1, INSIG1-DT, INSIG2, INSR, INTS11, INTS13, INTS14, INTS15, INTS3, INTS4, INTS6, INTS6-AS1, INTS8, INVS, IP6K2, IP6K3, IPMK, IPO11,
IPO13, IPO5, IPO7, IPO9, IPO9-AS1, IPPK, IQANK1, IQCB1, IQCH, IQCN, IQGAP1, IQSEC1, IQSEC2, IQUB, IRAG1-AS1, IRAK1, IRAK4, IREB2, IRF1, IRF2, IRF2-DT, IRF2BPL, IRF3, IRF6, IRF9,
IRGQ, IRS2, ISCA2, ISCU, ISG15, ISG20, ISG20L2, ISL2, ISOC1, ISOC2, IST1, ISYNA1, ITCH, ITFG1, ITFG2, ITFG2-AS1, ITGA2B, ITGA9-AS1, ITGAE, ITGAV, ITGB1, ITGB1-DT, ITGB1BP1, ITPK1, ITPKC,
ITPR1, ITPR1-DT, ITPR2, ITPRID2, ITSN1, IZUMO1, IZUMO4, JADE1, JAK1, JAKMIP1, JAKMIP1-DT, JARID2, JARID2-AS1, JMJD4, JMJD6, JMJD8, JOSD1, JOSD2, JPT1, JPT2, JRKL, JSRP1, JTB, JTB-DT, JUNB,
JUND, JUP, KANK2, KANK3, KANSL1, KANSL1-AS1, KANSL2, KANSL3, KARS1, KAT6B, KAT7, KAT8, KATNA1, KATNBL1, KATNIP, KAZALD1, KBTBD11-OT1, KBTBD2, KBTBD3, KBTBD6, KBTBD6-DT, KBTBD8, KCNAB2, KCNC3, KCNC4-DT,
KCNH2, KCNH4, KCNH6, KCNIP2, KCNIP3, KCNK1, KCNK4, KCNK5, KCNN3, KCNQ1OT1, KCNQ2, KCTD13, KCTD16, KCTD18, KCTD2, KCTD20, KCTD21, KCTD5, KCTD6, KCTD7, KCTD9, KDM1A, KDM1B, KDM2A, KDM3A,
KDM3B, KDM4A, KDM4B, KDM6A, KDM7A, KDM7A-DT, KDM8, KDSR, KEAP1, KGD4, KHDRBS1, KHK, KHSRP, KIAA0232, KIAA0319L, KIAA0513, KIAA1191, KIAA1328, KIAA1958, KIAA2013, KICS2, KIDINS220, KIF14, KIF18A, KIF1B,
KIF20B, KIF21A, KIF21B, KIF22, KIF27, KIF2A, KIF2C, KIF3A, KIF4A, KIF9, KIFAP3, KIFC1, KIFC2, KIFC3, KIN, KISS1R, KIZ, KLC2, KLC4, KLF10, KLF11, KLF13, KLF15, KLF16, KLF3,
KLF5, KLF6, KLHDC10, KLHDC3, KLHL11, KLHL12, KLHL18, KLHL21, KLHL22, KLHL24, KLHL25, KLHL26, KLHL27, KLHL32, KLHL5, KLHL7, KLHL8, KLK2, KLK4, KLK8, KMT2A, KMT2B, KMT2C, KMT2D, KMT2E,
KMT5A, KMT5C, KNTC1, KPNA3, KPNA4, KPNA5, KPNB1, KPNB1-DT, KRABD3, KRAS, KRCC1, KREMEN1, KREMEN2, KRI1, KRT8, KRTAP5-AS1, KSR1, KXD1, KYAT1, KYAT3, L2HGDH, L3MBTL1, L3MBTL2, LACTB, LACTB2,
LAMA5, LAMTOR1, LAMTOR2, LAMTOR3, LAMTOR4, LAMTOR5-AS1, LAP3, LARGE2, LARP1, LARP1B, LARP4B, LARS2, LASP1, LBR, LCA5, LCA5L, LCN2, LCORL, LDAF1, LDAH, LDB1, LDHA, LDLR, LDLRAP1, LEFTY2,
LEMD1, LEMD2, LEMD3, LEPR, LEPROT, LETM1, LFNG, LGALS1, LHX6, LIAS, LIAT1, LIFR, LIFR-AS1, LIG3, LIMA1, LIMK1, LIMS2, LIN37, LIN52, LIN54, LIN9, LINC00200, LINC00240, LINC00466, LINC00471,
LINC00620, LINC00662, LINC00853, LINC00881, LINC00886, LINC00958, LINC01011, LINC01126, LINC01128, LINC01134, LINC01144, LINC01194, LINC01270, LINC01275, LINC01315, LINC01347, LINC01409, LINC01431, LINC01558, LINC01569, LINC01607, LINC01778, LINC01962, LINC01970, LINC02125,
LINC02166, LINC02175, LINC02193, LINC02202, LINC02226, LINC02321, LINC02356, LINC02361, LINC02506, LINC02583, LINC02613, LINC02614, LINC02709, LINC02722, LINC02901, LINC02980, LINC02985, LINC02987, LINC03009, LINC03011, LINC03014, LINC03015, LINC03146, LINS1, LIPT1,
LIPT2, LIPT2-AS1, LITATS1, LIX1L, LLGL1, LLGL2, LMAN1, LMAN2L, LMBR1, LMBR1L, LMBRD1, LMBRD2, LMF1, LMF2, LMLN, LMNA, LMNB1, LMNB1-DT, LMNTD2, LMO4, LMTK2, LNC-LBCS, LNCOC1, LNPEP, LNPK,
LNX2, LOC100288637, LOC100419318, LOC100422399, LOC100505942, LOC100506235, LOC100652758, LOC100996437, LOC100996660, LOC101926907, LOC101927572, LOC101927609, LOC101927702, LOC101927993, LOC101928053, LOC101928525, LOC101928965, LOC101929270, LOC101929609, LOC102723324, LOC102724023, LOC102724159, LOC105369167, LOC105369728, LOC105370532,
LOC105370921, LOC105370941, LOC105371062, LOC105371430, LOC105372295, LOC105372430, LOC105372480, LOC105372705, LOC105374655, LOC105376892, LOC105377134, LOC105379327, LOC107984948, LOC124900193, LOC124900275, LOC124900339, LOC124900372, LOC124900430, LOC124901405, LOC124901582, LOC124902280, LOC124902453, LOC124902629, LOC124903629, LOC124903670,
LOC124903852, LOC124904795, LOC124904890, LOC124905068, LOC124905119, LOC124905134, LOC124906712, LOC124906892, LOC124907725, LOC392787, LOC730098, LOH12CR2, LONP1, LPCAT3, LPCAT4, LPIN2, LPIN3, LRATD2, LRCH4, LRFN4, LRG1, LRIF1, LRIG1, LRIG2, LRIG2-DT,
LRP10, LRP11, LRP2BP, LRP3, LRRC14, LRRC20, LRRC23, LRRC24, LRRC27, LRRC28, LRRC37A3, LRRC37A5P, LRRC40, LRRC41, LRRC42, LRRC45, LRRC46, LRRC47, LRRC51, LRRC59, LRRC71, LRRC73, LRRC74B, LRRC8A, LRRC8B,
LRRC8D, LRRC8E, LRRFIP1, LRRFIP2, LRRIQ3, LRWD1, LSM10, LSM11, LSM12, LSM14A, LSM14B, LSM4, LSM5, LSM7, LSM8, LSR, LSS, LTAP1, LTBP3, LTBP4, LTBR, LTN1, LTO1, LTV1, LUC7L2,
LUC7L3, LUZP1, LYL1, LYN, LYPD5, LYPLA1, LYPLAL1, LYPLAL1-DT, LYRM9, LYSMD1, LYSMD3, LYST, LZTR1, LZTS1, MACF1, MACIR, MACO1, MACROD1, MACROH2A1, MAD2L1, MAD2L1BP, MADCAM1, MADD, MAF1, MAFA,
MAFF, MAFG, MAFK, MAGED2, MAGEF1, MAGI3, MAK, MALAT1, MALSU1, MAML1, MAML2, MAN1A1, MAN1A2, MAN1B1, MAN1B1-DT, MAN1C1, MAN2A1, MAN2A2, MAN2B1, MAN2B2, MAN2C1, MANF, MAP1A, MAP1LC3B, MAP2K1,
MAP2K2, MAP2K3, MAP2K7, MAP3K11, MAP3K12, MAP3K14, MAP3K2, MAP3K3, MAP3K4-AS1, MAP3K9, MAP3K9-DT, MAP4, MAP4K1, MAP4K1-AS1, MAP4K2, MAP4K3, MAP4K3-DT, MAP4K5, MAP6D1, MAPK1, MAPK13, MAPK14, MAPK15, MAPK1IP1L, MAPK6,
MAPK6-DT, MAPK7, MAPK8, MAPK8IP3, MAPKAP1, MAPKAPK2, MAPKAPK3, MAPKAPK5, MAPKAPK5-AS1, MAPKBP1, MAPRE1, MAPRE2, MAPT, MARCHF2, MARCHF3, MARCHF5, MARCHF6, MARCHF6-DT, MARCHF7, MARCHF8, MARK2, MARK3, MARS2, MAST1, MAST2,
MAST3, MASTL, MAT2B, MATCAP1, MATCAP2, MATN1-AS1, MAZ, MBD1, MBD2, MBD3, MBD4, MBD6, MBLAC2, MBNL1, MBOAT1, MBOAT2, MBOAT7, MBTD1, MBTPS1, MCCC1, MCCC2, MCFD2, MCM10, MCM2, MCM3,
MCM3AP-AS1, MCM4, MCM6, MCM7, MCM8, MCM8-AS1, MCM9, MCMBP, MCOLN1, MCRIP1, MCRIP2, MCU, MCUB, MCUR1, MDC1, MDH1, MDH2, MDM2, MDM4, ME1, ME2, MEA1, MEAF6, MEAK7, MECP2,
MECR, MED10, MED13, MED13L, MED14, MED15, MED21, MED26, MED29, MED31, MED8, MEF2D, MEGF6, MEGF8, MEGF9, MEIG1, MEIOB, MELTF, MEN1, MEPCE, MESD, METAP1, METAP1D, METAP2, Metazoa_SRP,
METRN, METTL13, METTL15, METTL18, METTL21A, METTL23, METTL26, METTL27, METTL5, METTL8, MEX3B, MEX3D, MFAP3, MFF, MFF-DT, MFN2, MFSD1, MFSD11, MFSD12, MFSD8, MGA, MGAT1, MGAT2, MGAT4A, MGAT4B,
MGC16275, MGRN1, MGST3, MHENCR, MIA3, MIB1, MIB2, MICA, MICAL2, MICALL2, MICOS10, MICOS10-DT, MICOS13, MICU1, MICU2, MID1IP1, MIDN, MIEF1, MIEN1, MIER1, MIER2, MIF, MIF4GD, MIF4GD-DT, MIGA2,
MIIP, MIMS2, MINDY1, MINDY2, MINDY2-DT, MINDY4, MINK1, MIOS, MIR1286, MIR1302-3, MIR130AHG, MIR132, MIR142HG, MIR17HG, MIR185, MIR191, MIR193A, MIR200A, MIR210, MIR210HG, MIR22HG, MIR3178, MIR3180-5, MIR3181, MIR3188,
MIR3190, MIR320A, MIR3659HG, MIR3678, MIR3681HG, MIR378D2HG, MIR3912, MIR3913-1, MIR4449, MIR4453HG, MIR4458HG, MIR4470, MIR4479, MIR4515, MIR4519, MIR451B, MIR4638, MIR4664, MIR4690, MIR4716, MIR4733, MIR4734, MIR4754, MIR4757, MIR4999,
MIR5008, MIR5091, MIR5189, MIR5588, MIR5695, MIR5696, MIR574, MIR6790, MIR6859-1, MIR6893, MIR7155, MIR762HG, MIR769, MIR9-1HG, MIR933, MIS18A, MISO1, MITF, MIX23, MKLN1, MKLN1-AS, MKNK1, MKNK2, MKRN1, MKRN2,
MKS1, MLEC, MLF1, MLF1-DT, MLF2, MLLT1, MLLT10, MLX, MLXIP, MLXIPL, MLYCD, MMAB, MMACHC, MMADHC, MMD, MMP17, MMP24OS, MMS19, MMUT, MND1, MNMIP1, MNS1, MNT, MNX1, MOB1A,
MOB3A, MOCS2, MOCS2-DT, MON1A, MORC2, MORC3, MORF4L1, MORN1, MOSPD1, MOSPD2, MOSPD3, MOV10L1, MPC1, MPC2, MPG, MPHOSPH6, MPHOSPH9, MPND, MPP1, MPRIP, MPV17, MPV17L2, MPZ, MPZL1, MRGBP,
MRGPRG-AS1, MRM2, MRNIP, MRNIP-DT, MROH1, MROH6, MRPL10, MRPL11, MRPL14, MRPL15, MRPL17, MRPL18, MRPL2, MRPL20-AS1, MRPL28, MRPL32, MRPL34, MRPL38, MRPL40, MRPL45, MRPL49, MRPL51, MRPL54, MRPL55, MRPL57,
MRPS10, MRPS12, MRPS14, MRPS15, MRPS18A, MRPS18B, MRPS2, MRPS23, MRPS24, MRPS25, MRPS26, MRPS27, MRPS33, MRPS34, MRPS35, MRPS5, MRPS6, MRPS7, MRPS9, MRRF, MRTFA, MRTO4, MSANTD4, MSH2, MSH3,
MSH5, MSH5-SAPCD1, MSH6, MSMO1, MSN, MSRB1, MST1R, MSTO1, MT-ND4, MT2A, MTA1, MTA2, MTCH1, MTCH2, MTCL1, MTCO3P12, MTCP1, MTERF1, MTERF3, MTERF4, MTF1, MTFR1, MTFR1L, MTFR2, MTG1,
MTG2, MTHFD1L, MTHFD2L, MTHFR, MTHFSD, MTIF2, MTIF3, MTM1, MTMR10, MTMR12, MTMR14, MTMR3, MTMR4, MTMR9, MTOR, MTPN, MTR, MTRES1, MTRF1L, MTRFR, MTRR, MTTP, MUC5B, MUS81, MUTYH,
MVB12A, MVD, MVK, MXD1, MXD4, MXRA8, MYADM, MYBL1, MYBL2, MYC, MYCBP, MYCL, MYDGF, MYEOV, MYH10, MYH7B, MYH9, MYH9-DT, MYL11, MYL12A, MYL4, MYL5, MYL6B, MYLIP, MYO10,
MYO15B, MYO1D, MYO6, MYO9A, MYO9B, MYORG, MYPOP, MYSM1, MZF1, MZT1, MZT2B, N4BP3, NAA10, NAA15, NAA35, NAA38, NAA40, NAA50P2, NAA80, NAB2, NABP1, NABP2, NACC1, NACC2, NADK,
NADK2, NADSYN1, NAE1, NAGA, NAGK, NAIF1, NALT1, NAMPT, NAMPT-AS1, NANOS1, NANS, NAP1L4, NAPA, NAPB, NAPEPLD, NAPG, NAPRT, NARF, NARF-AS2, NARS1, NARS2, NAT10, NAT9, NAV2, NBEAL1,
NBEAL2, NBN, NBPF1, NBPF12, NBPF25P, NBR2, NCAPD2, NCAPG, NCAPG2, NCAPH2, NCBP1, NCBP2, NCBP2AS2, NCDN, NCEH1, NCK2, NCKAP1L, NCKAP5L, NCKIPSD, NCOA1, NCOA3, NCOA4, NCOA5, NCOA6, NCOA7,
NCOR1, NCOR2, NCSTN, NDE1, NDEL1, NDFIP1, NDRG3, NDST2, NDUFA10, NDUFA11, NDUFA12, NDUFA3, NDUFA6, NDUFA6-DT, NDUFA7, NDUFAB1, NDUFAF3, NDUFAF6, NDUFAF8, NDUFB10, NDUFB11, NDUFB2, NDUFB7, NDUFB9, NDUFC1,
NDUFS1, NDUFV1, NDUFV1-DT, NDUFV2, NDUFV2-AS1, NDUFV3, NEAT1, NECAB3, NECTIN2, NEDD1, NEIL2, NEK1, NEK2, NEK2-DT, NEK7, NELFB, NELFCD, NELFE, NEMP1, NEMP2, NEMP2-DT, NENF, NET1, NEU1, NEURL4,
NF1, NF2, NFATC2IP, NFATC3, NFE2, NFE2L1, NFE2L1-DT, NFE2L2, NFE2L3, NFE4, NFIA, NFIB, NFIL3, NFKBIA, NFKBIB, NFU1, NFX1, NFXL1, NFYA, NFYB, NFYC, NGLY1, NHERF1, NHERF2, NHP2,
NHSL3, NIBAN2, NIBAN3, NIPA2, NIPAL3, NIT1, NKAIN4, NKILA, NKIRAS1, NKIRAS2, NKPD1, NKTR, NLGN2, NLK, NLN, NME2, NME6, NMNAT3, NMRAL1, NMRK1, NMT1, NMT2, NOA1, NOB1, NOC2L,
NOC2LP1, NOC4L, NOL11, NOL4L, NOL6, NOL7, NOLC1, NOM1, NOMO1, NOP14, NOP16, NOP56, NOPCHAP1, NOS3, NOSIP, NOTCH1, NOVA2, NOXO1, NPAT, NPC1, NPC2, NPEPPS, NPEPPSP1, NPHP1, NPHP4,
NPHS1, NPM1, NPRL3, NPTN, NPTX1, NPW, NQO1, NQO1-DT, NQO2, NR1D2, NR1H2, NR2C2, NR2F2, NR2F6, NR4A2, NR4A3, NRARP, NRAS, NRAV, NRBF2, NRBP1, NRBP2, NRDC, NRDE2, NRGN,
NRM, NRN1L, NRSN2, NRSN2-AS1, NSD1, NSD2, NSDHL, NSMCE2, NSMF, NSUN4, NSUN5, NT5C3A, NT5C3B, NT5DC1, NT5DC2, NTAN1, NTAQ1, NTHL1, NTPCR, NUB1, NUBP2, NUCB1, NUCB2, NUCKS1, NUCLEOLIN,
NUDC, NUDCD1, NUDT1, NUDT16, NUDT16-DT, NUDT16L1, NUDT16L2P, NUDT18, NUDT19, NUDT2, NUDT21, NUDT3, NUDT4, NUDT8, NUFIP2, NUMA1, NUP153, NUP214, NUP37, NUP42, NUP43, NUP54, NUP58, NUP62, NUP88,
NUP93, NUP93-DT, NUP98, NUS1, NUTF2, NXF1, NXT2, OARD1, OAT, OAZ1, OAZ2, OBSCN, OCEL1, OCIAD1, ODAD1, ODAD3, ODC1, ODF2, ODR4, OFD1, OGDH, OGDHL, OGFOD1, OGFOD3, OGG1,
OLA1, OLMALINC, OMA1, ONECUT2, OPA1, OPA3, OPLAH, OPN3, OPRL1, ORAI1, ORC1, ORC3, ORC6, ORMDL1, ORMDL2, OS9, OSBP2, OSBPL11, OSBPL3, OSBPL6, OSBPL7, OSBPL8, OSBPL9, OSCAR, OSGEP,
OSGIN1, OSGIN2, OSR2, OST4, OSTF1, OSTM1, OTUD1, OTUD3, OTUD4, OTUD5, OTUD6B, OTUD6B-AS1, OTUD7A, OTUD7B, OTULIN, OTULIN-DT, OTX1, OVCA2, OXCT1, OXLD1, OXNAD1, OXSM, OXSR1, P2RX4, P2RX6,
P3H1, P4HA1, P4HB, PA2G4, PAAF1, PABPC1, PABPC1L, PABPC4, PABPN1, PACC1, PACRG, PACRGL, PACS2, PACSIN2, PAF1, PAFAH1B1, PAFAH1B2, PAICS, PAIP2, PAK2, PAK4, PALB2, PALS1, PAM16, PAN2,
PANK2, PANK3, PANK4, PAPOLA, PAPOLG, PAPSS1, PAQR4, PARD6A, PARD6B, PARK7, PARL, PARN, PARP1, PARP10, PARP12, PARP16, PARP2, PARP3, PARP6, PARPBP, PARS2, PASK, PATL1, PATL1-DT, PAX9,
PAXBP1, PAXBP1-AS1, PBX1, PBX3, PBX4, PC, PCBD2, PCBP2, PCBP3, PCCA, PCDH9, PCED1B, PCF11, PCGF1, PCGF3, PCGF3-AS1, PCGF5, PCK2, PCLAF, PCM1, PCMT1, PCMTD1, PCNT, PCNX3, PCOLCE,
PCOLCE-AS1, PCSK4, PCSK7, PCSK9, PCTP, PCYOX1, PCYOX1L, PCYT1A, PDAP1, PDCD10, PDCD11, PDCD4, PDCD5, PDCD6, PDCD6IP, PDCD6IPP2, PDCL3, PDE11A, PDE4A, PDE4C, PDE7A, PDE8A, PDF, PDHA1, PDHX,
PDIA3, PDIA4, PDIA6, PDIK1L, PDK1, PDLIM1, PDLIM5, PDLIM7, PDP1, PDP2, PDPK1, PDPR, PDPR2P, PDRG1, PDS5A, PDS5B, PDSS2, PDXDC1, PDXK, PDXP, PDXP-DT, PDZD11, PEAK1, PEDS1, PEDS1-UBE2V1,
PELI1, PELI3, PEPD, PER1, PER3, PEX1, PEX10, PEX11G, PEX14, PEX16, PEX26, PEX3, PFDN2, PFDN5, PFKFB2, PFKFB4, PFKL, PFN4, PGAM1, PGAP2, PGAP4, PGBD2, PGD, PGGHG, PGK1,
PGLS, PGLS-DT, PGM3, PGP, PGRMC1, PGRMC2, PHACTR4, PHAF1, PHB1, PHC2, PHETA1, PHF1, PHF12, PHF13, PHF14, PHF19, PHF20, PHF20L1, PHF21A, PHF23, PHF3, PHF6, PHF8, PHKB, PHKG2,
PHLDB1, PHLPP1, PHLPP2, PHOSPHO2, PHPT1, PHTF1, PHTF2, PHYHIP, PI4K2A, PI4K2B, PI4KA, PIAS1, PIAS3, PIAS4, PIBF1, PICALM, PIDD1, PIERCE1, PIERCE2, PIEZO1, PIGA, PIGF, PIGM, PIGP, PIGS,
PIGT, PIGU, PIGV, PIGX, PIH1D1, PIK3AP1, PIK3C2A, PIK3CB, PIK3CD, PIK3IP1, PIK3R2, PIK3R3, PIKFYVE, PILRB, PIM1, PIM2, PIM3, PIN1, PIN1-DT, PINX1, PIP4K2A, PIP4K2C, PIP5K1A, PIP5K1B, PIP5K1C,
PIPOX, PIR, PITPNA, PITPNA-AS1, PITPNB, PITRM1, PITX1, PITX3, PJA2, PJVK, PKD1, PKD1L2, PKD1P3, PKMYT1, PKN1, PKN2, PKNOX1, PKP4, PLA2G15, PLA2G4E-AS1, PLA2G6, PLAAT3, PLAG1, PLAGL2, PLAUR
